Organism: Homo sapiens
Source: miEAA, miRBase Seed family mature

microRNAs (1):
- hsa-miR-12136

microRNA set: AAAAAGU
